Organism: Mus musculus
Source: MSigDB 2026.2.Mm, Mammalian Phenotype Ontology

Members (141):
- Xrcc5 (X-ray repair complementing 5)
- Ccng1 (cyclin G1)
- Bad (BCL2-associated agonist of cell death)
- Ddias (DNA damage-induced apoptosis suppressor)
- Prap1 (proline-rich acidic protein 1)
- Pink1 (PTEN induced putative kinase 1)
- Prkdc (protein kinase, DNA activated, catalytic polypeptide)
- Ercc3 (excision repair cross-complementing rodent repair deficiency, complementation group 3)
- Traf2 (TNF receptor-associated factor 2)
- Rad9b (RAD9 checkpoint clamp component B)
- Appl1 (adaptor protein, phosphotyrosine interaction, PH domain and leucine zipper containing 1)
- Dipk1c (divergent protein kinase domain 1C)
- Lig4 (ligase IV, DNA, ATP-dependent)
- Ro60 (Ro60, Y RNA binding protein)
- Macroh2a1 (macroH2A.1 histone)
- Mta1 (metastasis associated 1)
- Apex1 (apurinic/apyrimidinic endonuclease 1)
- Pole4 (polymerase (DNA-directed), epsilon 4 (p12 subunit))
- Mre11a (MRE11A homolog A, double strand break repair nuclease)
- Rnf8 (ring finger protein 8)
- Fanca (Fanconi anemia, complementation group A)
- Stc2 (stanniocalcin 2)
- Mdc1 (mediator of DNA damage checkpoint 1)
- Rad51 (RAD51 recombinase)
- Brip1 (BRCA1 interacting protein C-terminal helicase 1)
- Polk (polymerase (DNA directed), kappa)
- Ercc6 (excision repair cross-complementing rodent repair deficiency, complementation group 6)
- Ninj1 (ninjurin 1)
- Mcm9 (minichromosome maintenance 9 homologous recombination repair factor)
- Ing1 (inhibitor of growth family, member 1)
- Trp53 (transformation related protein 53)
- Elavl1 (ELAV like RNA binding protein 1)
- Hspa1b (heat shock protein family A (Hsp70) member 1B)
- Rfwd3 (ring finger and WD repeat domain 3)
- Polb (polymerase (DNA directed), beta)
- Smc1a (structural maintenance of chromosomes 1A)
- Spindoc (spindlin interactor and repressor of chromatin binding)
- Brca2 (breast cancer 2, early onset)
- Crebbp (CREB binding protein)
- Xpc (xeroderma pigmentosum, complementation group C)
- Eif2ak2 (eukaryotic translation initiation factor 2-alpha kinase 2)
- Zfp768 (zinc finger protein 768)
- Trp53bp1 (transformation related protein 53 binding protein 1)
- Mdm2 (MDM2 proto-oncogene)
- Pml (promyelocytic leukemia)
- Rasa1 (RAS p21 protein activator 1)
- Rnf168 (ring finger protein 168)
- Abraxas2 (BRISC complex subunit)
- Mtf1 (metal response element binding transcription factor 1)
- Apex2 (apurinic/apyrimidinic endonuclease 2)
- Dclre1c (DNA cross-link repair 1C)
- Tyr (tyrosinase)
- Ercc4 (excision repair cross-complementing rodent repair deficiency, complementation group 4)
- Mus81 (MUS81 structure-specific endonuclease subunit)
- Sirt6 (sirtuin 6)
- Parp2 (poly (ADP-ribose) polymerase family, member 2)
- Mc1r (melanocortin 1 receptor)
- Atm (ataxia telangiectasia mutated)
- Rad54b (RAD54 homolog B (S. cerevisiae))
- Prkn (parkin RBR E3 ubiquitin protein ligase)
- Adar (adenosine deaminase, RNA-specific)
- Xrcc2 (X-ray repair complementing 2)
- Fancc (Fanconi anemia, complementation group C)
- Sirt1 (sirtuin 1)
- Sirt7 (sirtuin 7)
- Raf1 (Raf1 proto-oncogene, serine/threonine kinase)
- Tsnax (translin-associated factor X)
- Stat6 (signal transducer and activator of transcription 6)
- Cyren (cell cycle regulator of NHEJ)
- Ung (uracil DNA glycosylase)
- Mcm8 (minichromosome maintenance 8 homologous recombination repair factor)
- Fen1 (flap structure specific endonuclease 1)
- Apbb1 (amyloid beta precursor protein binding family B member 1)
- Bard1 (BRCA1 associated RING domain 1)
- Cradd (CASP2 and RIPK1 domain containing adaptor with death domain)
- Fan1 (FANCD2/FANCI-associated nuclease 1)
- Tnfrsf1a (tumor necrosis factor receptor superfamily, member 1a)
- Swap70 (SWA-70 protein)
- Trp73 (transformation related protein 73)
- Ptgs1 (prostaglandin-endoperoxide synthase 1)
- Paxip1 (PAX interacting (with transcription-activation domain) protein 1)
- Sod2 (superoxide dismutase 2, mitochondrial)
- Xpa (xeroderma pigmentosum, complementation group A)
- Cops6 (COP9 signalosome subunit 6)
- Jund (jun D proto-oncogene, AP-1 transcription factor subunit)
- Tmtc4 (transmembrane and tetratricopeptide repeat containing 4)
- Fancm (Fanconi anemia, complementation group M)
- Fancd2 (Fanconi anemia, complementation group D2)
- Chd2 (chromodomain helicase DNA binding protein 2)
- Ercc8 (excision repaiross-complementing rodent repair deficiency, complementation group 8)
- Rnf126 (ring finger protein 126)
- Rif1 (replication timing regulatory factor 1)
- Nbn (nibrin)
- Atf6 (activating transcription factor 6)
- Ang (angiogenin, ribonuclease, RNase A family, 5)
- Wee1 (WEE 1 homolog 1 (S. pombe))
- Xiap (X-linked inhibitor of apoptosis)
- Immt (inner membrane protein, mitochondrial)
- Abraxas1 (BRCA1 A complex subunit)
- Cdkn1a (cyclin dependent kinase inhibitor 1A)
- Tpt1 (tumor protein, translationally-controlled 1)
- Cdc25a (cell division cycle 25A)
- Nrbf2 (nuclear receptor binding factor 2)
- Atr (ataxia telangiectasia and Rad3 related)
- Hmgn1 (high mobility group nucleosomal binding domain 1)
- Fanci (Fanconi anemia, complementation group I)
- Akt1 (Akt serine/threonine kinase 1)
- Usp47 (ubiquitin specific peptidase 47)
- Casp3 (caspase 3)
- Csnk1g2 (casein kinase 1, gamma 2)
- Sgo1 (shugoshin 1)
- Hspa1a (heat shock protein family A (Hsp70) member 1A)
- Parp14 (poly (ADP-ribose) polymerase family, member 14)
- Rad50 (RAD50 double strand break repair protein)
- Slx4 (SLX4 structure-specific endonuclease subunit)
- Vcpip1 (valosin containing protein (p97)/p47 complex interacting protein 1)
- Nhej1 (non-homologous end joining factor 1)
- Slx1b (structure-specific endonuclease subunit SLX1B)
- Xrcc4 (X-ray repair complementing 4)
- Tigar (Trp53 induced glycolysis regulatory phosphatase)
- Ddx39b (DEAD box helicase 39b)
- Pnp (purine-nucleoside phosphorylase)
- Traf1 (TNF receptor-associated factor 1)
- Mxd3 (Max dimerization protein 3)
- Brca1 (breast cancer 1, early onset)
- Eef1a2 (eukaryotic translation elongation factor 1 alpha 2)
- Usp4 (ubiquitin specific peptidase 4)
- Mcph1 (microcephaly, primary autosomal recessive 1)
- Itprip (inositol 1,4,5-triphosphate receptor interacting protein)
- Cth (cystathionine gamma lyase)
- Ivns1abp (influenza virus NS1A binding protein)
- Aktip (AKT interacting protein)
- Xrcc6 (X-ray repair cross complementing 6)
- Atmin (ATM interactor)
- Ercc2 (excision repair cross-complementing rodent repair deficiency, complementation group 2)
- Scai (suppressor of cancer cell invasion)
- Vasn (vasorin)
- Rnf7 (ring finger protein 7)
- Atf6b (activating transcription factor 6 beta)
- Rad54l (RAD54 like (S. cerevisiae))
- Uimc1 (ubiquitin interaction motif containing 1)

Set: MP_INCREASED_SENSITIVITY_TO_INDUCED_CELL_DEATH
decrease in the exposure level to an agent that is required to induce cessation of function at the cellular level
Exact source: MP:0008943
